Organism: Homo sapiens
Source: Enrichr library Azimuth 2023
Set type: marker genes of a cell type
Resource: https://azimuth.hubmapconsortium.org/

Genes (9):
- PPIL1 (peptidylprolyl isomerase like 1)
- CPSF4 (cleavage and polyadenylation specific factor 4)
- CD6 (CD6 molecule)
- ASPH (aspartate beta-hydroxylase)
- CRTAM (cytotoxic and regulatory T cell molecule)
- SRSF8 (serine and arginine rich splicing factor 8)
- CD28 (CD28 molecule)
- BATF (basic leucine zipper ATF-like transcription factor)
- CD2 (CD2 molecule)

Gene set: Fetal Development-L2-Muscle-Lymphoid Cells
